GO term: ketone body catabolic process
Species: Dictyostelium discoideum
Database: Gene Ontology annotations
Description: The chemical reactions and pathways resulting in the breakdown of ketone bodies, any one of the three substances: acetoacetate, D-3-hydroxybutyrate (beta-hydroxybutyrate) or acetone. Ketone bodies can be used as an energy source as an alternative to glucose. Utilization of ketone bodies in peripheral tissues involves conversion of acetoacetate to acetoacetyl-CoA, which is then converted to two molecules of acetyl-CoA.
Identifier: GO:0046952
Synonyms: ketolysis; ketone body breakdown; ketone body catabolism; ketone body degradation; utilization of ketone bodies
Parent terms: is a small molecule catabolic process; is a fatty acid derivative catabolic process
Aspect: biological process
Evidence codes: IEA electronic annotation; ISS sequence or structural similarity

Genes annotated directly (2):
- adhfe1 (alcohol dehydrogenase iron-containing 1): involved in, ISS
- oxct (3-oxoacid CoA-transferase): involved in, IEA
